GO term: cell trailing edge
Species: Homo sapiens
Database: Gene Ontology annotations
Description: The area of a motile cell opposite to the direction of movement.
Identifier: GO:0031254
Synonyms: back of cell; trailing edge
Parent terms: is a cellular anatomical structure
Child terms with annotated genes: uropod (15); cell trailing edge membrane (2)
Aspect: cellular component
Evidence codes: IEA electronic annotation

Genes annotated directly (1):
- PRICKLE1 (prickle planar cell polarity protein 1): is active in, IEA

Further genes annotated to more specific terms (15):
BST1, DNM2, EZR, FLOT1, FLOT2, ICAM2, ICAM5, MSN, MYH9, PIP5K1B, PIP5K1C, PSTPIP1, SCIMP, SELPLG, SPN
